Organism: Arabidopsis thaliana
Source: Gene Ontology annotations
Aspect: molecular function
Evidence codes: EXP inferred from experiment; IEA electronic annotation

Genes annotated directly (1):
- AT4G17620 (glycine-rich protein): enables, EXP PMID:30949699; IEA

GO term: RNA NAD+-cap (NAD+-forming) hydrolase activity
Catalysis of the reaction: a 5'-end NAD+-phospho-ribonucleoside in mRNA + H2O = a 5'-end phospho-ribonucleoside in mRNA + H+ + NAD+.
Identifier: GO:0110152
Synonyms: RNA NAD-cap (NAD-forming) hydrolase activity
Parent terms: is a hydrolase activity, acting on acid anhydrides, in phosphorus-containing anhydrides; is a catalytic activity, acting on RNA
